Gene-disease associations from all sources, text mining included, DisGeNET
Organism: Homo sapiens

Reflex, Deep Tendon, Absent: ABAT, CHRNB2, PMP22, ATXN7, TTPA
Reflex, Gag, Absent: ABAT, CHRNB2, PMP22, ATXN7, TTPA
Reflex, Gag, Decreased: ABAT, CHRNB2, PMP22, ATXN7, TTPA
Reflex, Knee, Abnormal: ABAT, CHRNB2, PMP22, ATXN7, TTPA
Reflex, Knee, Decreased: ABAT, CHRNB2, PMP22, ATXN7, TTPA
Reflex, Moro, Asymmetric: ABAT, CHRNB2, PMP22, ATXN7, TTPA
Reflex, Pendular: ABAT, CHRNB2, PMP22, ATXN7, TTPA
Reflex, Triceps, Abnormal: ABAT, CHRNB2, PMP22, ATXN7, TTPA
Reflex, Triceps, Absent: ABAT, CHRNB2, PMP22, ATXN7, TTPA
Reflex, Triceps, Decreased: ABAT, CHRNB2, PMP22, ATXN7, TTPA
Reflux gastritis: ALB
Refractive amblyopia: PTPN11
Refractory Acute Leukemia: ADA, IDUA, DOT1L
Refractory B Acute Lymphoblastic Leukemia: CD22
Refractory Bladder Carcinoma: STMN1
Refractory Erdheim-Chester Disease: BRAF
Refractory Ewing Sarcoma: EWSR1
Refractory Glioma: MIR342
Refractory Hairy Cell Leukemia: BRAF, CD22
Refractory Head and Neck Squamous Cell Carcinoma: CD274
Refractory Kaposi Sarcoma: CD274
Refractory Lung Non-Small Cell Carcinoma: EGFR, ALK, MUC1, CD274
Refractory Mature T-Cell and NK-Cell Non-Hodgkin Lymphoma: IL2
Refractory Melanoma: BRAF, PTX3
Refractory Nasopharyngeal Carcinoma: COL18A1
Refractory Neutropenia: IL1A, IL1RN, TNF, TNFRSF1B
Refractory Osteosarcoma: ATF4, DDIT3, HSPA5, ATF6
Refractory Rhabdomyosarcoma: CDK4
Refractory Sarcoma: ADAM17
Refractory Synovial Sarcoma: CTAG1B, CTAG1A
Refractory Urothelial Carcinoma: VEGFA
Refractory anemia with excess blasts I: SF3B1, AURKB, CHEK2
Refractory anemia with ringed sideroblasts associated with marked thrombocytosis: JAK2
Refractory angina: VEGFA, LPA, PROM1
Refractory angina pectoris: VEGFA
Refractory chronic cough: P2RX3, TRPV1
Refractory cytopenia with multilineage dysplasia (RCMD): CD14, RARS1
Refractory cytopenia with multilineage dysplasia and ringed sideroblasts: SF3B1
Refractory frontal lobe epilepsy: PLAU, MVP
Refractory heart failure: SLC5A2
